# mesoderm formation

Organism: Homo sapiens
Source: Gene Ontology annotations
Aspect: biological process
Evidence codes: IBA biological aspect of ancestor; IDA direct assay; IEA electronic annotation; ISS sequence or structural similarity

The process that gives rise to the mesoderm. This process pertains to the initial formation of the structure from unspecified parts.

Genes annotated directly (8):
- AHDC1 (AT-hook DNA binding motif containing 1): involved in, IDA PMID:35585237; IEA
- BMPR2 (bone morphogenetic protein receptor type 2): involved in, ISS
- CRB2 (crumbs cell polarity complex component 2): involved in, ISS; IEA
- EOMES (eomesodermin): involved in, ISS; IBA
- SCX (scleraxis bHLH transcription factor): involved in, ISS
- SMAD2 (SMAD family member 2): involved in, ISS
- SNAI1 (snail family transcriptional repressor 1): involved in, ISS; IEA
- WLS (Wnt ligand secretion mediator): involved in, IEA

Genes annotated directly: involved in, IBA (5):
MESP2 TBXT TBX19 MSGN1 MESP1

Further genes annotated to more specific terms (21):
- APELA (apelin receptor early endogenous ligand)
- BMP4 (bone morphogenetic protein 4)
- EYA2 (EYA transcriptional coactivator and phosphatase 2)
- FGFR2 (fibroblast growth factor receptor 2)
- FOXC1 (forkhead box C1)
- HMGA2 (high mobility group AT-hook 2)
- HOXA11 (homeobox A11)
- ITGA2 (integrin subunit alpha 2)
- ITGA3 (integrin subunit alpha 3)
- ITGA8 (integrin subunit alpha 8)
- ITGB1 (integrin subunit beta 1)
- ITGB3 (integrin subunit beta 3)
- ITGB4 (integrin subunit beta 4)
- KDM6B (lysine demethylase 6B)
- KLF4 (KLF transcription factor 4)
- MIR145 (microRNA 145)
- PAX2 (paired box 2)
- SIX2 (SIX homeobox 2)
- TAF10 (TATA-box binding protein associated factor 10)
- TBX20 (T-box transcription factor 20)
- TRIM15 (tripartite motif containing 15)

Identifier: GO:0001707
Parent terms: is a formation of primary germ layer; part of mesoderm morphogenesis
Child terms with annotated genes: mesoderm migration involved in gastrulation (1); mesodermal cell differentiation (18); paraxial mesoderm formation (1); lateral mesoderm formation (2); intermediate mesoderm formation (1)
